Organism: Homo sapiens
Source: Enrichr library Rummagene signatures
Set type: gene sets mined from supplementary tables of open-access papers
Resource: https://rummagene.com/

Labelled up (15):
- ADGRD1 (adhesion G protein-coupled receptor D1)
- CHD5 (chromodomain helicase DNA binding protein 5)
- CLEC4F (C-type lectin domain family 4 member F)
- COL1A1 (collagen type I alpha 1 chain)
- CPSF4L (cleavage and polyadenylation specific factor 4 like)
- CSDC2 (cold shock domain containing C2)
- EZH2 (enhancer of zeste 2 polycomb repressive complex 2 subunit)
- FAM167B (family with sequence similarity 167 member B)
- GCGR (glucagon receptor)
- GPAT2 (glycerol-3-phosphate acyltransferase 2, mitochondrial)
- MPRIP (myosin phosphatase Rho interacting protein)
- N4BP2L1 (NEDD4 binding protein 2 like 1)
- OTOG (otogelin)
- SLC16A5 (solute carrier family 16 member 5)
- TOR4A (torsin family 4 member A)

Gene set: PMC5955864-41388 2018 133 MOESM8 ESM.xlsx-2 Folds 84 Up genes-Supplementary Table S3 Twenty-seven Repressed Genes By The Depletion Of EZH2
Study: PMC5955864
